Human rhinovirus B26 2A
Homo sapiens, Enrichr library Virus-Host PPI P-HIPSTer 2020

Set type: human proteins that interact, or are predicted to interact, with a virus or viral protein
Resource: http://phipster.org/

Genes (15):
ARHGEF4, FN1, GRB2, NPM1, SFN, SRC, STAT1, STAT3, SUMO2, YWHAB, YWHAE, YWHAG, YWHAH, YWHAQ, YWHAZ
